# SNAP91

Organism: Homo sapiens
Source: miEAA, NPInter mature

microRNAs (92):
hsa-miR-101-3p hsa-miR-122-3p hsa-miR-1231 hsa-miR-125a-3p hsa-miR-1266-5p hsa-miR-1283 hsa-miR-1323 hsa-miR-136-3p hsa-miR-139-3p hsa-miR-141-3p hsa-miR-143-3p hsa-miR-144-3p hsa-miR-146a-3p hsa-miR-16-1-3p hsa-miR-17-3p hsa-miR-181b-5p hsa-miR-181d-5p hsa-miR-183-3p hsa-miR-186-3p hsa-miR-187-3p hsa-miR-194-5p hsa-miR-19a-3p hsa-miR-19b-1-5p hsa-miR-19b-2-5p hsa-miR-200a-3p
hsa-miR-2052 hsa-miR-297 hsa-miR-298 hsa-miR-299-3p hsa-miR-300 hsa-miR-302a-3p hsa-miR-302b-3p hsa-miR-302d-3p hsa-miR-3065-3p hsa-miR-3115 hsa-miR-3126-3p hsa-miR-3129-5p hsa-miR-3133 hsa-miR-3144-3p hsa-miR-3145-3p hsa-miR-3149 hsa-miR-3183 hsa-miR-3189-3p hsa-miR-323a-3p hsa-miR-323b-3p hsa-miR-335-3p hsa-miR-338-3p hsa-miR-342-3p hsa-miR-34b-3p hsa-miR-381-3p
hsa-miR-425-3p hsa-miR-4255 hsa-miR-4271 hsa-miR-4289 hsa-miR-452-3p hsa-miR-466 hsa-miR-487b-3p hsa-miR-488-3p hsa-miR-493-3p hsa-miR-495-3p hsa-miR-498-5p hsa-miR-500a-3p hsa-miR-508-3p hsa-miR-520d-3p hsa-miR-524-3p hsa-miR-545-3p hsa-miR-548a-3p hsa-miR-548b-3p hsa-miR-548d-3p hsa-miR-548e-3p hsa-miR-548f-3p hsa-miR-548n hsa-miR-548o-3p hsa-miR-548x-3p hsa-miR-557
hsa-miR-561-3p hsa-miR-567 hsa-miR-568 hsa-miR-574-3p hsa-miR-575 hsa-miR-577 hsa-miR-582-3p hsa-miR-593-3p hsa-miR-603 hsa-miR-605-5p hsa-miR-609 hsa-miR-643 hsa-miR-655-3p hsa-miR-664a-3p hsa-miR-7-1-3p hsa-miR-7-2-3p hsa-miR-802
